# protein deglycation

Organism: Caenorhabditis elegans
Source: Gene Ontology annotations
Aspect: biological process
Evidence codes: IBA biological aspect of ancestor

The removal of a sugar or dicarbonyl from a glycated protein.

Genes annotated directly (1):
- Y116A8C.25 (protein-ribulosamine 3-kinase): involved in, IBA

Identifier: GO:0036525
Parent terms: is a protein repair; is a protein modification process
